PBZ1038
Homo sapiens, Probes & Drugs

Targets (7):
- HSPD1 (heat shock protein family D (Hsp60) member 1): biochemical pActivity 4.6; cellular pActivity 4.85
- PTPN5 (protein tyrosine phosphatase non-receptor type 5): biochemical pActivity 4.46
- PTPN1 (protein tyrosine phosphatase non-receptor type 1): biochemical pActivity 4.57
- GROS: biochemical pActivity 6.51
- GROL: biochemical pActivity 6.51
- PTPN2 (protein tyrosine phosphatase non-receptor type 2): biochemical pActivity 4.12
- HSPE1 (heat shock protein family E (Hsp10) member 1): biochemical pActivity 4.6; cellular pActivity 4.85
